Organism: Homo sapiens
Source: Harmonizome dataset GAD Gene-Disease Associations
Set type: disease
Association: gene-disease associations curated from genetic association studies
Measurement: genetic association by data aggregation from genome-wide association and other genetic association studies

Genes (10):
ABCB11, APOB, CRP, G6PC2, GCKR, LEF1, LEPR, LPL, MTNR1B, PANK1

Gene set: other metabolic traits
disease cluster belonging to disease group metabolic (Genetic Association Database)
